Organism: Homo sapiens
Source: Harmonizome dataset DisGeNET Gene-Disease Associations
Set type: disease
Association: gene-disease associations curated from genetic association studies
Measurement: genetic association by data aggregation from genome-wide association and other genetic association studies

Genes (29):
- PLA2G1B (phospholipase A2 group IB)
- IL10 (interleukin 10)
- CCL18 (C-C motif chemokine ligand 18)
- AICDA (activation induced cytidine deaminase)
- IL33 (interleukin 33)
- CCR8 (C-C motif chemokine receptor 8)
- SMUG1 (single-strand-selective monofunctional uracil-DNA glycosylase 1)
- SLAMF7 (SLAM family member 7)
- YWHAZ (tyrosine 3-monooxygenase/tryptophan 5-monooxygenase activation protein zeta)
- TNFSF13B (TNF superfamily member 13b)
- POSTN (periostin)
- IL6 (interleukin 6)
- IFNG (interferon gamma)
- IL2 (interleukin 2)
- MARCO (macrophage receptor with collagenous structure)
- ADA (adenosine deaminase)
- SDC1 (syndecan 1)
- LTF (lactotransferrin)
- VEGFA (vascular endothelial growth factor A)
- ENO1 (enolase 1)
- LAT (linker for activation of T cells)
- TLR7 (toll like receptor 7)
- PLB1 (phospholipase B1)
- IL1A (interleukin 1 alpha)
- NR3C1 (nuclear receptor subfamily 3 group C member 1)
- IL1B (interleukin 1 beta)
- TGFB1 (transforming growth factor beta 1)
- IL4 (interleukin 4)
- ANXA11 (annexin A11)

Set: Igg4-Related Sclerosing Disease
Link: https://www.disgenet.org/browser/0/1/0/C3203653
